# UGCUGUG

Organism: Gallus gallus
Source: miEAA, miRBase Seed family mature

microRNAs (2):
gga-miR-1558 gga-miR-1696
